# ZNF792 (zinc finger protein 792) (part 1 of 3)

Organism: Homo sapiens
Source: GTRD 20.06
Method: at least one ChIP-seq meta-cluster of the factor in the promoter, -1000 to +100 bp from the transcription start site

Bound genes (7779):
KLHL7, FUT6, SCMH1-DT, AC068724.1, EFCAB7, ZNF410, KLHL17, GNB5, GSE1, ENSG00000245059, ENSG00000270504, MELK, ENSG00000260702, SLC6A6, ASB7, RAD9B, ANKRD13C, AC012615.1, ACSL6-AS1, HSPA4L, RDH10-AS1, ZNF106, MIR4512, PRLR, CFAP97,
TTC12-DT, NKX3-1, RORA, GPCPD1, CHILL1, CALM3, SLC17A2, LOC100289230, RNF139-DT, FAAH, IL6R, EIF5B, FNIP1, DCK, GNL2, MICAL3, RNVU1-6, AC003101.2, SUGP2, IQCN, FABP5P3, LEO1, ENSG00000253720, IL15RA, VPS37D,
MAP2K3, TRUB1, CDAN1, ENSG00000246889, PRKD3, CHD4, NAA16, AGBL2, LYPLAL1-DT, VPS36, ARHGAP18, ZBTB41, SRSF11, RBM5, HOOK2, UIMC1, CIP2A, DNAJA1, C5orf58, FBXL4, NUP37, USP39, ABHD18, CTNNA1-AS1, MID1IP1,
SLC13A3, DEPDC7, SVIP, ZNF664, GEMIN7, LPIN1, TMX2, XKR9, ZNF674-AS1, MIMS2, RBFOX2, GNL1, RNU7-27P, RABGGTA, AIFM2, ATP5PD, AL031665.2, PTPRH, DLGAP4, ENSG00000237525, ACTR1A, RINT1, EPS8L3, MRPS18C, DGAT2,
NEIL3, ITGA2B, MTCL2, ZBTB1, ZNF184, SHB, CSNK2A2, ZNF699, STK40, ATR, NOP2, DAPK3, NUCB1, CORO7, ANK2, TMEM52, NT5C, SEPTIN1, IFT81, C4orf36, TMCC2, PATZ1, GSTK1, ARHGAP1, IL1R1,
PPIP5K2, UBE2K, AP2A1, ANKRD20A5P, RPP21, ORC4, JUNB, NICN1, PITPNM1, PCYOX1L, BRSK2, LDLRAD4, PPP4C, ATP6V0E2-AS1, ENSG00000264404, PMVK, SASS6, RPL35A, UNK, LRRC75B, GOLGA8A, AC025271.3, RFESD, GPS1, VPS18,
PGP, ENSG00000234928, FSD1, PRIM1, SAP30, PLK2, SLC25A4, IL10RB, ENSG00000236053, NOLC1, VPS29, UBA5, NR2F6, TMEM253, IST1, RNU5E-1, TREX1, MTPN, ENSG00000236519, MAP3K6, ENSG00000275294, BEND3, IRAG1-AS1, DENND4B, METTL5,
ERC1, ENSG00000203546, BICD1, WDR59, TENT4B, TXNDC11, EVPL, LHFPL5, AC091053.2, OSER1-DT, ENSG00000275630, ZDHHC18, FKTN-AS1, ALG14, PSMD7, VPS37C, ENSG00000253582, AL592295.4, HSD17B11, EEF2, TEX10, CLN5, CLDN6, DEAF1, AURKA,
ACTR3, SNX18, RASSF7, CREBL2, TMCO2, SLC9A3-OT1, ZC3H18, UXT, GTF3C3, LRRC27, HMGN2, ARV1, INO80B-WBP1, PLPPR1, LINC01600, ENSG00000256646, FBLN1, GPAA1, MIOS, ZBTB38, ADIPOR2, ZNF232-AS1, ATP6V1A, ARHGEF37, AC124276.1,
CDCA7, SESTD1, ZNF420, CDCP2, ODR4, SYNDIG1L, COPE, TUBG2, MOCS2-DT, RGS5, ANKRD17, DUSP6, API5, ZRANB2-DT, HSPD1, PXMP2, NOL6, SDK2, HDDC3, LUC7L3, CCDC38, PURA, IL34, HDAC11-AS1, TMBIM1,
SRARP, TARS2, AKIRIN1, KAT5, SNX16, MIDEAS, AC004803.1, NUCLEOLIN, USP8, NUP205, ENSG00000273701, UCP2, DDI2, DIP2C, LTBP1, ENSG00000228816, SPTLC1, TRIM33, MIMT1, ZNF419, TRCR1, TMEM63B, SLC25A32, NCOR2, STOM,
RNU1-38P, IGF2BP3, SYBU, RXFP3, AC010761.5, MSL1, PIGG, TMEM50B, ADGRE3, SEH1L, LIG4, ENTPD3-AS1, ENSG00000272195, MRPL2, RNF121, EIF2B5, RNU5A-1, PIK3C2B, ZSCAN9, VAMP1, ENSG00000248101, TECPR1, HACE1, RPIA, PLCXD1,
MIDEAS-AS1, ISCA2, TESC, VIRMA, FLNB, ENSG00000245910, PIMREG, RPL14, AC087623.2, H2BC17, Z99572.1, MYO1C, BORCS8, TGFB1, CTXN2, CLU, SLC35A3, KMT2C, CPN2, MYO9B, APOC3, AC009093.4, CCDC192, CHEK1, CFL1,
MAPK14, ZNF573, LPIN2, ENSG00000197943, ENSG00000223508, RBCK1, DENND6B, NADK2, ENSG00000186854, IKZF4, ARRB1, FRS2, LINC00112, NCDN, BZW1, SEC63, EFNA1, KNL1, TMEM101, AC105137.2, ENSG00000279930, CAPNS1, TTC4, KLHL12, RUNDC3B,
TRIM52, TXN, TRIM4, AC092675.2, BORCS7, ZSCAN12, PROCA1, SMAD6, TMEM41B, HEXIM1, CSAD, TLE3, GTPBP8, FDXACB1, THYN1, ENPP3, CCT3, ISG20L2, STK11IP, RRN3, TOP1, ENSG00000265028, MIR548AL, COA5, MFSD11,
AC004233.1, PPP1R21, CADM1, SRCIN1, RN7SL621P, RECQL5, CHCHD5, MIR3926-2, ZCCHC7, ADCY6, CAPZA2, AC126763.1, RAP2C, CDHR2, FAM8A1, CLDN23, RTF1, ZNF3, PSMA6, CFLAR, LAP3, ENSG00000258665, NME1-NME2, DZANK1, CDIPTOSP,
RPL32, AP1G2, PKMYT1, EFTUD2, PNISR, CNOT9, AL109976.1, CLN8-AS1, NIF3L1, QPCTL, FOXN2, SCAANT1, UNC93B1, PRUNE2, TXNRD1, UQCR10, ZNF133, LINC01843, ENSG00000233780, VCL, POR, VPS35L, LINC01409, TMEM263-DT, ANAPC10,
ALOX12P2, PHKA2, HINT3, PKP4, RN7SL832P, MBD3, TRAPPC9, PARP10, TLE6, PYGL, ISG15, PIR, SLC35A4, BOD1, LOC124903567, IL6ST-DT, AC233992.3, LRFN2, SMC3, AC010761.6, SYP, APBB1, RING1, LYPLAL1, USP37,
ACSL5, AL691403.2, RAB33B, NPEPPS, TOM1, ENSG00000272752, ZNF749, FAM171A2, MAPKAPK3, RAD51AP1, CAMKK2, USP7, RN7SL346P, BORCS5, POLE4, UBE3B, SHPRH, SELENOP, RNF220, PLAC8, TTC9B, LOC105370941, NDFIP2-AS1, SOX5, MIR145,
SLBP, TOR3A, SIKE1, CDYL, TMEM107, RHOF, CORO6, F8, SDHAP4, ENSG00000229862, KRT8, ADISSP, ENSG00000223745, SLC23A2, DCAF6, NAA15, FNTA, AC097641.2, TNRC6C, ENSG00000261242, TUBGCP3, FAM228B, GRIFIN, SQOR, LIPA,
LOC105377329, BTG2, ZNF473, PRR5-ARHGAP8, LRRC47, ACAD11, HSPBP1, RAD51C, HSPB6, ZNF878, METTL8, NUDT16-DT, MISFA, PER1, RMI2, GOLPH3, PCNX4-DT, GOLGA1, MYO1A, RNF103, ACYP2, GCNT2, SLC35B2, MRPL46, ENSG00000230695,
CAMK2B, TRIM17, SLC9A1, LRRC46, FOS, CDK13, RGS20, SERPINB1, ID1, ENSG00000283352, SNORA48, ZMPSTE24, IDH1-AS1, LINC02352, ERF, ISM2, LNCOC1, TOMM5, MRPL32, ECH1, TAB2, ENSG00000279491, MIR5091, AC074212.1, PUM2,
ANKS3, PSMB1, MIR3912, CNOT7, STX10, ABHD5, HIBCH, ELANE, ST3GAL1, PSMC6, CMC1, SAFB2, KDM2A, ZNF28, SNORD58B, ACSM5, FAM86B1, KDM3B, H4C5, MIR375, AP001107.3, ENSG00000234350, PPM1M, HES1, BBX,
LINC01549, NXPE3, MIR4500HG, MAFF, OXSM, POLN, ENSG00000225650, SOWAHC, ITGB1BP1, ETNK1-DT, ELK4, RN7SL521P, SUCLG2-DT, WBP4, LINC02453, ANKRD9, MED1, SLC37A3, ENSG00000279663, MIR4727, ENO1, ENSG00000246250, IARS2, OGDHL, ACOT2,
C1GALT1C1L, TP53BP1, NBR1, ENSG00000272645, ENSG00000236617, ZNF491, RPS6KB1, CSRNP2, DNMT3A, RNASE4, GON4L, RNVU1-19, RIC8A, NBR2, C2orf69, METTL2B, MRPL1, FRYL, HNRNPD, GEMIN2, NAMPT-AS1, TTC3, XRRA1, AL161729.1, RUNDC3A,
ENSG00000181222, HTR7P1, MAP2K5, MOV10, UBALD2, SNRPE, MCRIP2, POU2F2, TMX1, SLC9A7, LSM6, TEX14BP, PIH1D1, TTC9C, FGFR4, ENTR1, ADNP, MRPL45, UROS, ALDH5A1, TUBD1, GPRC5C, RIOK3, MRPL28, USP30,
PARP16, RNF144B, TREH, TMEM79, GRB7, LINC02015, IGFLR1, CCNY, TJAP1, ENSG00000260729, STAP2, HECTD4, ITGAV, FAM151B-DT, CENPK, KCTD14, AHDC1, ACTMAP, RUBCN, LARS2, NCR3LG1, MPDU1, ACKR2, DDX39A, BFSP1,
LINC01547, SELENOF, ATP6V1H, BLM, RNF19B, TRAPPC6B, DNAAF3, BMP2K, RBM27-POU4F3, ENSG00000272104, PIM2, NMRAL1, INTS1, POLD2, ENSG00000280357, H4C3, SLC44A1, C10orf143, C1QTNF1, GTF3A, MIS18BP1, TINF2, CHPT1, MRPL18, ENSG00000283411,
ZBTB24, COPRS, CASP4, CD2AP, ZFPM1, SDHB, RB1CC1, ENSG00000240429, VARS1, MYO7A, ENSG00000257800, ZNF561-AS1, WDR90, MMS19, SF3B5, IFTAP, AC010654.1, FOXRED1, LOC730668, MTMR12, PPP3CB, NCOA7, CZIB-DT, TTI2, FANCI,
YARS1, RER1, ENSG00000213888, SLC7A2, RAF1, INTS5, ACBD4, AC100835.1, AC026191.1, HPR, RYK, ENSG00000272916, FASN, TOP6BL, CFAP276, INTS6, PRMT5, ATN1, VWA5B2, SCML2, ROCK1, EPHX2, AC007114.2, NCOA6, BAD,
SRRD, PIP4K2C, AC010976.1, ENSG00000186448, MARS1, MTM1, ZNF321P, SQLE-DT, AC023137.1, PHYH, DUS3L, ENSG00000259900, NCKIPSD, CCDC92, ZNF839, DCXR, MAP1A, MTBP, DPH5, ZNF583, MED17, ABCA3, ZNF572, MITD1, EIF4A1,
ENSG00000258633, PCGF6, ENSG00000197099, PNN, FTCD, TSEN54, AC008763.1, VPS50, SLC16A3, NR2F1-AS1, TBCC, NDUFAF5, FAM227B, KCTD6, ECI2-DT, SNORA60, MICU3, RNY1, KDSR-DT, MTARC2, SLC35E2B, FOXRED2, ZCCHC9, OTUD4, NEK1,
MIR4734, SNX9, ENSG00000258539, RALGAPA1P1, THBS3, BLOC1S5-TXNDC5, ENSG00000259641, RNU5A-8P, CTSB, FANCD2, GANAB, PCTP, SETD9, VNN3P, NOC4L, ENSG00000225442, UBE2A, SZRD1, LOC107984851, DOK6, PXYLP1, LOC112267969, LINC00863, AKTIP, WDR35-DT,
EXOC3, FBXO38, PLEKHG5, GINS2, ETFA, COQ5, GCHFR, PRPF3, ZNF426, TRAFD1, DIP2B, MAT1A, UBTF, CMTM4, LRRC37A5P, PCYT2, INO80B, ENSG00000197912, KLB, SELENOW, AC105429.1, PTP4A2, PARL, ARHGEF2-AS2, PELI1,
CRIM1-DT, ENSG00000269139, UBE2V1, CRTC3, AC137630.3, CYB561D2, ENSG00000228293, MRPS35, HNRNPLL, PHLPP2, GPHN, CNKSR3, TEAD1, MIR1302-3, RNA5SP21, FITM1, CACNA2D4, MIR4521, FAH, TMEM67, UEVLD, EVI5, TRIM27, BEND6, SACK1D,
LINC02166, IMPA2, U8, TMEM43, LINC01775, AMD1, ENSG00000270761, UBL5, ENSG00000227946, MORC3, FOXJ3, TMED9, ATF5, TYK2, TBL1X, RGS9, PLXNB1, ENSG00000237265, PARP12, CLASP2, AQP10, NAA50, ARHGEF16, NOL3, ZBTB40,
ZNF346, SNF8, PTRH1, WHAMM, SPC24, MMP15, EIF1AD, ENSG00000236514, RNF187, RNF111, LINC01278, ATOX1, NLRP1, POLH, THOC1, FASTK, MAPK8, METTL13, SLC6A12, TXNDC15, MAN1B1, SMIM20, MTHFD2, KRCC1, GVQW3,
PRR5, LMNTD2, ZNF599, AC020931.1, DHRS4L2, FAXDC2, HIPK1-AS1, DVL3, STAG3L3, ENSG00000258504, UBE2V1P4, STARD13, STK16, LINC02614, SMS, AKR7A2, NR1H2, NDUFS2, ENSG00000275646, GOT2, ABHD16A, LRRC49, RPL5, TASOR, TET1,
AL139230.1, CYP8B1, DNAI1, WASHC4, CPB2-AS1, STX4, SOAT2, CDH23, TRNAU1AP, NR4A1, TSC22D2, LOC101929609, HTT, REXO4, DCP2, ADAP2, TMOD3, ENSG00000275198, ENSG00000282527, MLF1, YTHDF1, PIK3R3, AC135178.4, STX2, CNP,
ZNF775-AS1, ENSG00000266929, ENSG00000260806, ACAT1, CNOT12, AC008592.2, CENPQ, ASCC1, WDFY2, C18orf32, FAM110A, PCID2, LINC00680, USP54, LRP1, EGLN3, RBAK-RBAKDN, ADSL, PPME1, SPTBN4, ACSF3, ATP1A1-AS1, AARS1, UHRF2, RN7SKP114,
ZFYVE27, SNORA7A, ABCD1, GNL3, ATAD3A, ENSG00000254929, ZNF195, INSR, SACM1L, ENSG00000204121, GALNT10, MTG1, MIEN1, ZFP30, GTPBP1, SVOP, RPLP0P2, KLHDC4, SOBP, MTLN, ZNF76, MGST1, TRIM13, TMEM167B, SMARCA4,
SH3GL1, RREB1, ENSG00000272556, REXO1, ITIH3, BUD13-DT, RNF169, DMTN, ENSG00000279140, MED9, C14orf93, CAGE1, RIMS3, DNAAF11, RAD54B, PRTG, ENSG00000197670, AC073263.2, ATG16L1, ENSG00000278773, CHN2, ABCC5, SNX14, WASHC5, ENSG00000260156,
DDX25, HINT2, BIN1, GALNT12, ZNF808, LINC02210, NLE1, WWC2, IFIH1, PGBD5, IGF2, RARA, SATB2, AGO3, SAP30BP, ITPRIP, TUBA1B, AL691482.3, CFAP52, LGALSL, SEPTIN10, SERINC5, MAPDA, C6orf62, PGM3,
ASPH, SLC2A6, ACOX2, SRCAP, MST1L, FMO5, LPCAT3, SH2D3C, CCDC88B, FAHD2A, EBLN3P, HDAC4, AC006064.1, KANSL1L, PHF14, ENSG00000225640, RPRD1A, TRIP11, RNFT2, SECISBP2L, CATSPER2P1, MAD2L2, DPY19L3, UBA1, FAM168B,
GALE, PTRHD1, RANGRF, DCBLD2, ARFIP2, PCIF1, DEF6, AC012313.9, METTL21A, ADPRS, CSNK1E, ELOB, FKBP1A, FAAP100, C6orf89, LOXL1-AS1, FAM86HP, HPS4, COMMD7, BCCIP, PTGES2-DT, AURKAIP1, ENSG00000156273, ENSG00000233010, MSANTD2,
MIR6089, LOC100130612, LOC124900217, ABLIM3, AC016027.1, PSMD9, ENSG00000257878, CCDC144CP, ENSG00000253320, ZNF174, ADARB1, ENSG00000159216, GNPTAB, PLOD2, MIR1224, MECR, SOCS6, PDE4D, DNAH2, THSD4, FBXL15, MLH3, AL807757.2, SLC44A3, KCTD3,
GRPEL2, SLC2A9-AS1, ENSG00000259171, ENSG00000270876, LOC124904890, GRAMD1A, AMOTL2, DYRK1A, ENSG00000256100, SLC25A35, ENSG00000230185, TRIM50, NEMP2, MT2A, EI24, ANKMY1, PHKB, EVA1A, NDUFV2, RACK1, USP43, MCM7, ANKRD31, MAU2, MRPL4,
PPM1G, ANKLE2, AC106028.2, ENSG00000213204, ERG28, NPIPB2, TYW3, DDX19B, GFM1, ABCA17P, SLC2A8, ERN1, PCED1A, CYB5B, ARHGEF1, ARSB, ENSG00000225850, HNRNPDL, SLC26A11, ENSG00000234678, IGF1R, RPL13A, MIR3190, ITGB3BP, RPS27,
LHFPL4, MYO6, AC133919.2, KCTD11, APPL1, RNY4P10, ARL1, MAPK6, TGFBI, ADPRM, DNTTIP2, CEP131, LOC122526780, MYD88, NFATC2, MISP3, MAPK12, ENSG00000215110, CT75, ID2, ENSG00000259319, CISD3, PLK1, PIGT, LINC00853,
SEC22C, ZNF500, KLC1, EPB41L4B, CHPF, PGGT1B, NR1D2, NUP160, KPNA3, STIP1, ENSG00000257767, MNMIP1, SACK1G, AC079305.1, WDR83OS, BMF, ZNF546, LIN54, ABHD14A-ACY1, ACADS, AC074286.1, NKIRAS2, AC245014.1, PEBP1, RAB43,
ZSCAN2, GFER, HOMER2, EIF4H, SAMD3, TRMT6, ENSG00000228903, APOBEC3F, ENSG00000158169, CC2D1B, ODAD4, AC040914.1, H2AC17, ENSG00000272081, TUBGCP5, TFPT, CTDP1-DT, RPS6, RAB6A, DNAJC16, AL590787.1, ENSG00000279879, CDC25A, ENSG00000197536, SLK,
HES4, NKTR, CYP2E1, CUL3, ENSG00000228201, SEC24A, CD276, SBF2, SYT14, ATG16L2, ADRA1D, ZNF395, YIPF1, LOC105370777, DHRS4-AS1, DSP-AS1, PTPMT1, SCPEP1, BACC1, FBXW2, SLC11A2, LINC01132, RRP7A, NAALAD2, POLR3G,
CENPB, CAMTA2, KRTCAP2, CCDC25, BDH2, STX8, TMED3, CDC14B, RTTN, GUCD1, ENSG00000182057, LUC7L, ENSG00000239985, LRRC37A3, DET1, ARK2N, FZD4-DT, BUB3, PSMF1, ZNF497, RPL31, PPFIA3, PPP5D1P, ADO, AFG2A,
SHF, AASS, SLC35G2, SLC35D4, VCF1, CMTM8, RNF14, NUMA1, STUB1, RBAK, NDUFV2-AS1, USP21, CCDC117, LINC01270, MICB, CPLX3, TEN1-CDK3, ZFC3H1, CST5, TM2D1, CRIP1, LARP1B, TRAF7, MTRES1, LINC02259,
PPP2CB, SAAL1, SDC4, MANEA-DT, ETNK1, SULF2, MAK16, ENSG00000243044, LRRIQ3, TXNDC17, UBE2J1, RAB7A, OSGEPL1, MTDH, CWF19L1, ORMDL3, THUMPD3-AS1, TMEM161A, PCNX4, SLC25A45, XPC, ENSG00000279613, TFDP2, GATA6-AS1, ENSG00000271849,
LNP1, KCTD20, BCLAF1, PRMT2IP, TPM1, VWA8, POMP, PRO1804, HCG18, TRIM11, JUN, C19orf48P, ENSG00000262879, YAF2, PLEKHB1, TMEM45A, SNRPA1, MRPL12, AC020891.2, TMEM203, AC068987.2, SNX31, ALDH6A1, CEP295, RORA-AS1,
ENSG00000280303, SNAPC5, TMEM150B, PSMA3-AS1, SLC27A1, GLIS3, ENSG00000272896, DEDD2, PCSK1, CCT5, CD55, SLF2, INSIG2, SLC25A17, MRPL40, ZNF268, LINC01322, MED23, DIAPH1-AS1, ENSG00000248121, MRGPRG-AS1, ENSG00000274922, DOLK, TRMT1, ENSG00000250299,
CLUL1, AC018926.2, SNHG11, SNX30, NRAV, METAP2, ENSG00000272562, NSG2, UBC, NELFCD, CCPG1, FANK1, ZNF528, MNAT1, TM9SF2, ENSG00000278013, ENSG00000253549, SMARCAD1, EPM2AIP1, SENP6, AC027277.2, NRF1, ATP1B3, WASF1, CD274,
EEPD1, SNTG1, PSMB4, GPN3, ENKD1, MRPL24, KCNB1, IGHMBP2, H4C12, AMMECR1, ENOPH1, AL023803.3, MED25, MTAP, GPATCH3, MAP3K13, NBAS, NEDD4, POGLUT3, PLXND1, HERC4, PPP6R1, MTFR1L, FAM162A, LDLR,
AMDHD2, MLX, ENSG00000245958, AGBL5-AS1, GUSBP1, AP003128.1, SMIM30, ARF6, LINC02739, ENSG00000261514, VMP1, VIP, STMN1, SDC1, RAN, ELK3, TOR1AIP2, OSBPL7, SLC7A6OS, RPS29, CEACAM16-AS1, C16orf46, LTB4R2, CYSRT1, RPL23AP85,
AF213884.3, DBF4B, DDC, PTDSS1, CRELD1, PGS1, ENSG00000267082, CDH24, CRY2, TTLL4, ARPC4-TTLL3, TXLNA, KIAA1671, ENSG00000283299, SKOR1-AS1, FBXO21, SNHG5, MVB12B, CRKL, AQR, CTNNBL1, LINC02961, CNTNAP1, LNPK, NECAP2,
GDI2, CYTH3, MIDN, RGS9BP, MIR6508, ZFYVE21, DNAJC27-AS1, AL663074.1, MFAP1, C11orf98, ATP5MC2, NEK7, DHX40, RNU4-14P, BCKDHB, AC116036.2, ENSG00000256950, DLX6, RFC3, HPD, TGFB3, MIR4522, COX5A, ENSG00000256028, PRKDC,
HDGF, ENSG00000126861, PRKRIP1, ENSG00000260475, SMG1P1, GEMIN4, SIDT2, MRPL36, OSBPL10, ZDHHC21, ATG4B, ENSG00000187534, MFSD8, SERPINB6, NOX5, NME6, NPM1, MACROH2A1, POMZP3, LOC105377261, WDR37, CKMT2-AS1, NOC3L, EIF5A, POLR2J3-UPK3BL2,
ENSG00000280426, ANO10, MZT1, PYCR2, MCM5, ANLN, ZNF696, ENSG00000275161, HPF1, ENSG00000274322, KRAS, AC015917.2, ZC3H11A, SPMIP6, MIR3613, NKAP, PITRM1, TGFBR3, RHPN2, MLEC, GPR107, C19orf53, FHL1P1, CKLF-CMTM1, AL031848.1,
AP1S1, C5AR1, KLHL42, WDR7, ATP11B, PIM1, RASIP1, ZNF341, TSLIG2, HNF1A-AS1, KATNBL1, ENSG00000279852, ENSG00000223635, COPS7A, TPD52L2, GRPEL1, ZBED6, AC009065.7, ENSG00000244513, IRF3, COMMD5, PDPR2P, GPN1, KIAA1586, DOHH,
SEC24C, DHRS12, ORMDL1, CDC6, PSMD8, TDRKH-AS1, SNRPA1-DT, KCNQ1OT1, ASIC3, RASSF4, NDUFAF4, NAP1L1, PSME2P3, ENSG00000224358, ENSG00000276116, NRL, ZNF529, CYTH1, ACOT8, AP3B1, APPBP2, NFATC3, GHRL, ENSG00000273297, PSMD14,
NHERF1, ZMAT1, IRF9, BAZ1A, PRCD, AC093512.1, CCNE2, ENSG00000260000, DEPP1, IFNAR1, GPRC5B, CCDC14, CDKN1A, ATF7-NPFF, RBM34, LOC124904634, RGS2, FAM174B, DUS1L, GCC2, ABCC1, ZNF41, SNX13, TRIAP1, FAM193A,
AP001437.1, LOC124900275, C2, UQCRH, EIF1B, SNAPIN, SIX5, MRPL58, ZFP90, ZNF8-ERVK3-1, CARHSP1, NEK3, SERPINA11, TMEM87A, NOP16, CDK9, UBE3D, USP45, RNA5SP19, RAB4B, TAF1D, ZNF324B, TOMM70, HIRA, AL137802.2,
ZMYND8, ZER1, RPL10A, OVGP1, LINC02733, FAM86B3P, AP4B1, PIK3R4, DRC4, CDCA5, LOH12CR2, LOC102724087, ZNF638, CHTOP, AP003119.3, HLA-DMA, TIMM17A, AC008738.1, MT1G, GTF2A1-AS1, TRAPPC8, DNAI7, ZNF561, ENSG00000248587, MYCBP2,
NT5M, LINC00339, RNU4-1, VPS13B, NEDD4L, ENSG00000258446, NCBP2, PPIB, FBXO5, LIN28B-AS1, TRIM47, SNHG29, COX16, TBC1D31, ADGRA3, PRDM10, CARD10, SOX6, CDC42SE2, ARFGEF1, MYLIP, GRSF1, APLP2, CPT2, BECN1,
WDR83, ANKRD26, MBD5, SIAH1, HAUS2, C8orf82, NICOL1, KRI1, CMTR2, VPS8, NPPA-AS1, FAM174A-DT, H3C9P, ENSG00000224680, THAP2, MAP4K4, MRPL55, NPW, PKM, RAB11FIP5, RAD17, PEDS1-UBE2V1, ZC3H10, ENSG00000267036, GLI1,
ANKRD2, SPCS2, AC092431.1, ALG11, ROCK1P1, ARID1A, VTI1B, SLC2A10, KCNS2, ARMC7, AP001496.2, RNF11, CCNG2, DNAJB12, LINC00242, CALR, ENSG00000261067, ACADVL, COPS6, DST, RAD52, SYNGR2, ZMYND11, CDK11A, ATXN7L3,
CDH2, ZDHHC5, MIR34AHG, PGRMC2, PACRGL, CEP57L1, LSM10, EME2, ENSG00000205361, GNB1, BCL6B, RNU7-38P, EIF2S1, LRRC36, TAS1R1, ZNF580, RICTOR, CXXC5, DYNC1LI2, SNHG19, ENSG00000257052, RNF166, WARS1, PPRC1, USP47,
APOF, NOXO1, SLC25A25, RUSF1, FTL, METTL25, IGSF10, ACSL6, CCDC57, PSMG2, ENSG00000248275, ATXN3, KIAA0232, FAM47E, ZNF519, ACY1, ORMDL2, STARD10, DCAF7, NNMT, DDX3Y, ENSG00000272172, HARS1, ENSG00000226314, INIP,
LINC02971, GOLT1B, TNS2, SUPT4H1, IKZF3, SCAMP5, ENSG00000259867, BET1L, SNORD55, YWHAG, SNHG20, CBS, ENSG00000255513, SF3B6, DDB1, ZBBX, JMJD7-PLA2G4B, CSNK1G2, MIGA1, C9orf163, ANKMY2, LMCD1, MAN2A1, ZBTB18, CTDSP2,
CHD8, ARSF, RAB31, ENSG00000275674, EIF2B4, AP3B2, DENND5B-AS1, ISLR2, KIDINS220, NUP62, ENSG00000267676, GLS, MIPEPP3, VPS16, ENSG00000227014, CNTNAP5, ENSG00000261439, MIA3, UGDH, CDK6, MIR3142HG, MAML2, BAZ1B, NXPH1, ENSG00000111850,
AGO2, ERCC5, PDIA3, ESYT1, DGKG, GBX2, SNORD46, ACSF2, FYTTD1, LOC124903031, PTTG1, STK4, RN7SKP175, FKBP3, RUSF1-DT, STX16-NPEPL1, WRNIP1, PTPN23, AHSG, CRELD2, ACTR6, GATAD2A, VDAC1, SULT1A1, RBSN,
EIF4E, KBTBD6, PGK1, PSD3, RPS7, TRMU, ADAM22, ENSG00000259699, C1S, YBEY, CLOCK, FANCA, LOC101928565, RNU6-1276P, TAMALIN, CHFR, SESN2, MIR193A, CCDC86, PRPF40B, DIS3L-AS1, MOB1B, SLC35G1, ENSG00000273654, SLC43A2,
HHATL-AS1, ZNF283, STK32C, ENSG00000226954, MET, LOC124904242, LOC100996660, CPB2, RETREG2, TSSK6, MXD4, ZNF256, CDC27, WIPI1, SLC38A12, MGME1, NPRL2, TNPO1, SCAND3-AS1, TEX264, MEF2C-AS2, RPL13P5, TMEM134, REX1BD, SNORD2,
TLCD1, AP1M1, PROSER3, AC020978.4, KATNA1, PFDN5, AKT1S1, SDE2, ENSG00000236153, AL139246.5, OSCP1, MXI1, SH3BP2, GNPDA2, ABCC2, APOA1, LRRC3-DT, HSPA5-DT, RBM17, H6PD, LRRC41, TACC3, FKBP4, TMPO, AGT,
ENSG00000280385, AP002761.2, TXNIP, PPM1N, SLC24A1, AMBP, RPL21, ATP8B1-AS1, ENSG00000276386, HMGB1, EP300, ENSG00000276958, SMAD1, APOB, MIER2, NDUFB6, FAM86FP, SLC7A6, IQSEC1, UBE2Q1, ATP7B, ATP2B4, AC096920.1, NBPF3, SOCS1,
ZNF875, NIBAN3, TAP2, DYNLL1, AL589990.1, TMEM168, NDE1, SERINC4, SERPINI1, JMY, LOC124904695, DRG1, ATG5, ENSG00000277142, RIF1, TRMT10A, MCM6, MIR132, UBE2G2, USP46-DT, AP001972.4, GPHRB, TMEM132A, CCDC107, MTUS1-DT,
AC015967.1, DTNB, DGUOK, ACAP1, CDH13-AS2, WARS2, ZDHHC11, RCAN1, FAM117B, ZNF790, ENSG00000227036, AC099524.1, TMEM53, SHROOM3, ENSG00000229388, ZNF225-AS1, SPATA6L, SRBD1, ENSG00000142539, CRIP2, SCAMP1, GLRX3, RMND5B, FAM91A1, AC008735.2,
SEC23A-AS1, GALK2, MIR3663, ST20-MTHFS, AL133396.2, PTK7, FRS3, MATK, CEP170B, PPP6R3, EZH1, GGCX, ERCC6L2, KAT2A, SOD1, CEP104, FUCA2, KLHDC8B, VPS26A, KLF11, RBM38, PCBP2, XRN2, TPH2, PMPCA,
FOXO1, AL355870.1, SPG11, ENSG00000230438, ENSG00000264575, MPZL1, POLRMT, ANKRD11, ENSG00000231294, ZNF30, CYCS, IDI1, UBP1, SLC37A4, SLC16A13, SERPINA10, EPS15, ACER2, LEMD1, ENSG00000178882, PSIP1, PIGO-AS1, GTF3C4, IGFBP3, PRRT3-AS1,
SWT1, PIP4P2, ENSG00000259054, ENSG00000225173, ZNF706, SNX17, CLTA, NCOR1, ENSG00000234688, LAMTOR5, AGK, ENSG00000253552, CLSTN1, AC005537.1, BMS1, GSX1, RCOR3, ENSG00000224032, PTPA, ZSCAN20, ENSG00000184414, VSIR, CIDEC, RMP64, DYRK3-AS1,
DOP1B, DNAJC25, PYCR3, EMID1, ZNF23, GCFC2, ENSG00000223935, PDF, PPIL4, BLOC1S2, RFNG, AP002478.2, NABP2, APP-DT, ENSG00000256594, DCP1A, NSRP1, THEM4, HLTF, RUSC2, TATDN1, DUSP28, RPS17, LAMTOR3, TRIB3,
KCTD18, MPDU1-AS1, TSGA10, TK2, MTHFR, COL18A1-AS2, L3MBTL1, PRKD3-DT, MRPS2, LINC02569, AP004609.3, GPX4, TTC17, ENSG00000124224, GOT1, ENSG00000230216, ZNF251, ERRFI1, AC124067.4, FYRD1, ZC3H4, ZCCHC4, SNAP47, HCG20, PNMT,
IER3, TRMT11, FKBP7, UBE2I, NOM1, ATP5F1B, TMEM161B-DT, AKIRIN2, AL139807.1, AC079305.3, RPTOR, PDXDC2P, ABR, NOL9, ENSG00000233975, NCAPG2, HACL2, WASHC2C, TMEM121, ACOT1, CBR1, PPIAP68, RPL17, AL139384.2, TMBIM4,
PFKM, INTS14, ENSG00000272762, PLEC, RAB33B-AS1, NET1, TCIRG1, SH3D19, ZNF598, MAPK6-DT, PRSS48, ENSG00000230658, RNU7-1, COX18, TTL, EPHA1, RNU5F-1, KANTR, AC134312.6, NAAA, ENSG00000261553, AL031432.3, ENSG00000274086, DUS4L, RAB18,
PBLD, MDH2, PRDM11, MOK, METTL2A, SLIRP, ZNF655, PDE3B, FBXL12, RAP2C-AS1, UBE2B, CPEB2, ATPAF1, CA5A, MAN1B1-DT, ENSG00000240006, DYRK3, SOX2-OT, MYG1, FBXW5, FOXN3-AS1, ENSG00000279407, EXOSC9, MLLT6, SRXN1,
RCOR1, M6PR, GTPBP2, SLC35D1, LOC105372705, NELFA, SETD5, LRP4-AS1, IER5L, NR1D1, PCSK9, FRMD6-AS1, WDR81, ELOVL6, PLPBP, TMEM14B, PPP1R35, BSN-DT, LTBR, DISC1, ATP5F1C, TRAPPC5, SCAI, AC015871.4, ENSG00000254979,
RAI14, SLC66A1, CPSF1, MGAT4B, TALDO1, PPP1R9B, CDC23, GLUL, PSPC1, RPL6, DOK4, GNAI2, LINC01191, FLRT3, ENSG00000267140, MRPL14, CCZ1P1, ZBTB9, SCARNA16, EXTL1, MTTP, TMEM123-DT, ATP1B1, KANSL3, ACBD5,
KALRN, ZCCHC2, ENSG00000259349, MTUS1, SCN9A, VAX2, WDR12, SIK2, ALB, TMED10, COX19, JRK, ANAPC1, PKD2, ELOVL3, EXOSC8, RRM2, THRB, NAA25, BMS1P4, EP400P1, PIGO, ENSG00000214646, ZNF593, NCKAP5L,
PPP2R2A, LFNG, DDX5, ENSG00000264772, WDR6, LINC02709, GTF3C6, ZNF689, THUMPD1, ZNF121, FAM76B, SMIM2-AS1, ITGB1, F2RL1, LAMTOR1, PRPF6, RBP4, IL18R1, BIRC5, ENSG00000270562, ATL1, AL360270.3, CARD19, MC3R, RMND1,
NUDT19, STAU1, GUSB, ZNF860, BIRC2, ENSG00000258285, SMIM1, LINC01144, TRMT2A, ZBTB43, PNCK, ENSG00000236255, KIF9, MND1, PURG, PAIP1, SEC22B, TPI1, MBD2, STT3B, HOXD1, DAGLB, RPP14, NDUFC1, BCL2L2-PABPN1,
AL645939.4, RAB3C, ENSG00000144455, CBLC, SELENOM, PAFAH2, VXN, ZNF292, TGFBR2, CLDND1, ENSG00000279799, DHX29, EXD2, ZNF581, CISH, KCTD7, ADAM17, C2orf92, CRIPT, HNRNPUL2, COPS8, BBLN, P2RX4, PPP1R37, WEE1,
SLC12A5, PMS1, VTN, RNU5E-4P, ITGB5, C1orf105, RSL24D1, ZNF708, ACVR1, ENSG00000258957, ENSG00000244153, FAM3C, ANKRD46, KDM5B, DOT1L, Y_RNA, CA11, AL034428.1, MTRF1, RNGTT, LOC127814295, DPCD, ENSG00000273189, HK2, PBK,
P4HA1, ENSG00000255198, AC051619.8, ATAT1, ETV2, PARGP1, ZNF138, C11orf68, FBXO22, SGO2, NUP50-DT, SGSH, ENSG00000264538, SLC2A13, POGLUT1, ENTPD7, SFT2D1, VRTN, NAPRT, AASDH, PALB2, DLL1, ZNF501, ZNF260, CYRIB,
SLX9, MORC2, LOC102723324, PSTK, NIFK-AS1, ENSG00000233396, SYT8, TMTC3, RFC5, NOC2L, CA5BP1, RPS10-NUDT3, SNRNP27, LINC00910, KPTN, NCK1, VPS72, GNAI3, LINC01569, MARCHF6, ENSG00000227482, CPE, AC112907.3, ATP6V1B1-AS1, CLNS1A,
FAM174A, PCBD2, PODXL2, SHH, LRRC8A, SNORA26, ACP2, THRAP3, CCDC34, UGT2A3, MATCAP2, PPHLN1, ZNHIT3, ENSG00000233509, ENSG00000239969, COA1, SNORD45C, POLR2J, AC098850.2, RCAN3, ZC3H7A, CCDC159, HNF4G, PPP1CB, RPL38,
EMX1, LINC00652, LRRC28, DIAPH1, ARHGAP25, MINPP1, AC131235.3, EML2, RPL17-C18orf32, DCPH1, ATP6V1G1, LRP3, LOC100505985, CIZ1, ENDOG, LOC124900291, GOT1-DT, NECTIN1, RAD9A, RPL21P42, PSMC2, TBC1D19, DYNLRB2, LOXL1, RPS19,
CCNYL1, PPT1, MLXIPL, AC254633.1, ZNF143-AS1, SUSD6, IFT140, HOXC6, HHEX, SNORD27, CFL2, PLEKHG2, ZNF280A, AC019131.1, LUCAT1, EEF1A1, ENSG00000270316, AGFG2, RWDD3, ZNF337, UNC80, KICS2, FER1L4, POLG, FBXO27,
AC104534.1, PDPR, ENSG00000272647, RASD1, GOLGA7, ZC3H3, SYN3, LINC01511, RBM27, CES2, EMD, HCG15, COG8, POC1A, PREPL, RESP18, BIRC3, PWWP2B, NUDT1, DNAH11, CTCF, EIF4EBP3, CCT7, ANKRD13A, ENSG00000281126
